Organism: Mus musculus
Source: miEAA, miRTarBase mature

microRNAs (1):
- mmu-miR-7b-5p

microRNA set: Pim2
